Set: RHO GTPases activate IQGAPs
Species: Homo sapiens
Database: Harmonizome dataset Reactome Pathways 2024
Link: https://reactome.org/PathwayBrowser/#/R-HSA-5626467
Set type: pathway
Association: protein-pathway associations from curated pathways
Measurement: association by literature curation

Genes (31):
IQGAP1 CTNNA1 TUBA3C TUBAL3 ACTB TUBB4B TUBB2A TUBB1 ACTG1 CDH1 MEN1 TUBA1A RAC1 TUBA1C TUBA4B TUBB8 TUBB3 TUBA1B IQGAP2 CDC42 TUBB2B TUBB4A TUBA3E CLIP1 CTNNB1
TUBA8 IQGAP3 TUBA4A TUBB8B CALM1 TUBB6
